codeine
Rattus norvegicus, DrugCentral

Targets (4):
- Oprd1 (opioid receptor, delta 1): pIC50 8; gpcr
- Oprk1 (opioid receptor, kappa 1): pIC50 8; gpcr
- Oprm1 (opioid receptor, mu 1): pIC50 8; gpcr
- Sigmar1 (sigma non-opioid intracellular receptor 1): pIC50 8; gpcr
